# Auditory neuropathy spectrum disorder

Organism: Homo sapiens
Source: Enrichr library DisGeNET
Set type: genes associated with a disease
Resource: https://www.disgenet.org

Genes (12):
LMX1A, MYO7A, DFNA49, OTOF, DFNB27, TBC1D24, DIAPH3, OPA1, GJB2, AIFM1, MPZ, PJVK
